# floxuridine CTD 00005984

Organism: Homo sapiens
Source: Enrichr library DSigDB
Set type: genes related to a drug: targets, kinase assay hits, perturbation signatures and literature links
Resource: http://tanlab.ucdenver.edu/DSigDB/DSigDBv1.0/

Genes (31):
- APEX1 (apurinic/apyrimidinic endodeoxyribonuclease 1)
- APP (amyloid beta precursor protein)
- ATR (ATR checkpoint kinase)
- CHEK1 (checkpoint kinase 1)
- CHEK2 (checkpoint kinase 2)
- CYP1A2 (cytochrome P450 family 1 subfamily A member 2)
- CYP2C19 (cytochrome P450 family 2 subfamily C member 19)
- CYP2C9 (cytochrome P450 family 2 subfamily C member 9)
- CYP2D6 (cytochrome P450 family 2 subfamily D member 6 (gene/pseudogene))
- CYP3A4 (cytochrome P450 family 3 subfamily A member 4)
- IDH1 (isocitrate dehydrogenase (NADP(+)) 1)
- JAK2 (Janus kinase 2)
- KLF5 (KLF transcription factor 5)
- MLH1 (mutL homolog 1)
- MMP14 (matrix metallopeptidase 14)
- MSH2 (mutS homolog 2)
- MTHFR (methylenetetrahydrofolate reductase)
- NCOA1 (nuclear receptor coactivator 1)
- NCOA3 (nuclear receptor coactivator 3)
- NFE2L2 (NFE2 like bZIP transcription factor 2)
- NFKB1 (nuclear factor kappa B subunit 1)
- PARP1 (poly(ADP-ribose) polymerase 1)
- RELA (RELA proto-oncogene, NF-kB subunit)
- TDP1 (tyrosyl-DNA phosphodiesterase 1)
- TIMP3 (TIMP metallopeptidase inhibitor 3)
- TK1 (thymidine kinase 1)
- TP53 (tumor protein p53)
- TYMS (thymidylate synthetase)
- UNG (uracil DNA glycosylase)
- XRCC1 (X-ray repair cross complementing 1)
- XRCC4 (X-ray repair cross complementing 4)
